Organism: Mus musculus
Source: Gene Ontology annotations
Aspect: molecular function
Evidence codes: EXP inferred from experiment; IBA biological aspect of ancestor; IEA electronic annotation; ISO sequence orthology; ISS sequence or structural similarity

Genes annotated directly (2):
- Fasn (fatty acid synthase): enables, EXP PMID:31811668; IEA; ISO
- Oxsm (3-oxoacyl-ACP synthase, mitochondrial): enables, IEA; ISS; IBA; ISO

GO term: 3-oxoacyl-[acyl-carrier-protein] synthase activity
Catalysis of the reaction: acyl-[acyl-carrier protein] + malonyl-[acyl-carrier protein] = 3-oxoacyl-[acyl-carrier protein] + CO2 + [acyl-carrier protein].
Identifier: GO:0004315
Synonyms: 3-oxoacyl-[acyl-carrier protein] synthase activity; 3-oxoacyl-ACP synthase activity; ketoacyl-ACP synthase activity
Parent terms: is a acyltransferase activity, transferring groups other than amino-acyl groups
